# abolished protein neddylation during vegetative growth

Organism: Schizosaccharomyces pombe
Source: PomBase single-locus phenotype annotations

A cellular process phenotype observed in the vegetative growth phase of the life cycle in which the neddylation of one or more specific proteins, or of specific protein sites, is abolished.

Genes whose perturbation gives this phenotype (1):
- cul4 (CLRC complex subunit, cullin 4): cul4-K680R (amino_acid_mutation, Not assayed or wild type, Western blot assay) PMID:16127433

Identifier: FYPO:0008208
Parent terms: is a abnormal protein neddylation during vegetative growth
